GO term: riboflavin metabolic process
Species: Rattus norvegicus
Database: Gene Ontology annotations
Description: The chemical reactions and pathways involving riboflavin (vitamin B2), the precursor for the coenzymes flavin mononucleotide (FMN) and flavin adenine dinucleotide (FAD).
Identifier: GO:0006771
Synonyms: riboflavin metabolism; vitamin B2 metabolic process; vitamin B2 metabolism; vitamin G metabolic process; vitamin G metabolism
Parent terms: is a flavin-containing compound metabolic process
Child terms with annotated genes: riboflavin biosynthetic process (2)
Aspect: biological process
Evidence codes: IBA biological aspect of ancestor; ISO sequence orthology

Genes annotated directly (2):
- Rfk (riboflavin kinase): involved in, ISO
- Rfk-ps3 (riboflavin kinase, pseudogene 3): involved in, IBA
